microRNA set: BCCIP
Species: Homo sapiens
Database: miEAA, miRTarBase mature

microRNAs (6):
hsa-let-7c-5p, hsa-miR-124-3p, hsa-miR-7-5p, hsa-miR-16-5p, hsa-miR-423-5p, hsa-miR-30c-5p
